# primary ovarian insufficiency 6

Organism: Homo sapiens
Source: Alliance of Genome Resources disease annotations
Evidence codes: IAGP association of genotype and phenotype

A primary ovarian insufficiency that has material basis in heterozygous or homozygous mutation in the FIGLA gene on chromosome 2p13.

Associated genes (1):
- FIGLA (folliculogenesis specific bHLH transcription factor): implicated, IAGP

Identifier: DOID:0080863
Synonyms: FIGLA-RELATED CONDITION; POF6; premature ovarian failure 6
Parent terms: is a autosomal dominant disease; is a primary ovarian insufficiency
